Organism: Homo sapiens
Source: Probes & Drugs

Targets (12):
- CHRNA3 (cholinergic receptor nicotinic alpha 3 subunit): cellular pActivity 4.17
- CHRNA4 (cholinergic receptor nicotinic alpha 4 subunit): biochemical pActivity 4.42
- CHRNB2 (cholinergic receptor nicotinic beta 2 subunit): biochemical pActivity 4.42
- HTR3A (5-hydroxytryptamine receptor 3A): antagonist; biochemical pActivity 8.8; cellular pActivity 8.0
- HTR3B (5-hydroxytryptamine receptor 3B): antagonist; biochemical pActivity 8.8; cellular pActivity 8.0
- HTR3C (5-hydroxytryptamine receptor 3C): biochemical pActivity 9.29
- HTR3D (5-hydroxytryptamine receptor 3D): biochemical pActivity 9.29
- HTR3E (5-hydroxytryptamine receptor 3E): biochemical pActivity 9.29
- HTR7 (5-hydroxytryptamine receptor 7): biochemical pActivity 6.0
- KCNH2 (potassium voltage-gated channel subfamily H member 2): biochemical pActivity 5.42; cellular pActivity 5.42
- SLC22A2 (solute carrier family 22 member 2): cellular pActivity 5.37
- SLC47A1 (solute carrier family 47 member 1): cellular pActivity 5.3

Compound: GRANISETRON
